# priapism

Organism: Homo sapiens
Source: Alliance of Genome Resources disease annotations
Evidence codes: IAGP association of genotype and phenotype; IEA electronic annotation

A peripheral vascular disease characterized by blood trapped in the penis that is unable to drain.

Associated genes (3):
- BCL2 (BCL2 apoptosis regulator): marker via orthology, IEA based on Bcl2 (Rno)
- F13A1 (coagulation factor XIII A chain): implicated, IAGP PMID:17408468
- MDM2 (MDM2 proto-oncogene): marker via orthology, IEA based on Mdm2 (Rno)

Identifier: DOID:9286
Synonyms: mentulagra; priapisms
Parent terms: is a penile disease; is a peripheral vascular disease
